microRNA set: endoplasmic reticulum-plasma membrane contact site (GO:0140268)
Species: Mus musculus
Database: miEAA, GO Annotations indirect mature

microRNAs (42):
- mmu-let-7b-5p
- mmu-miR-1187
- mmu-miR-1195
- mmu-miR-1198-5p
- mmu-miR-1199-5p
- mmu-miR-1298-5p
- mmu-miR-136-5p
- mmu-miR-149-5p
- mmu-miR-15a-5p
- mmu-miR-17-5p
- mmu-miR-181a-5p
- mmu-miR-188-5p
- mmu-miR-1896
- mmu-miR-19b-3p
- mmu-miR-205-5p
- mmu-miR-24-3p
- mmu-miR-297b-3p
- mmu-miR-301b-3p
- mmu-miR-3089-5p
- mmu-miR-324-3p
- mmu-miR-340-5p
- mmu-miR-423-3p
- mmu-miR-466a-3p
- mmu-miR-466a-5p
- mmu-miR-466d-3p
- mmu-miR-466d-5p
- mmu-miR-466e-3p
- mmu-miR-466e-5p
- mmu-miR-466i-5p
- mmu-miR-466k
- mmu-miR-466l-5p
- mmu-miR-466n-3p
- mmu-miR-466p-5p
- mmu-miR-467g
- mmu-miR-490-3p
- mmu-miR-511-3p
- mmu-miR-5135
- mmu-miR-669f-3p
- mmu-miR-669m-3p
- mmu-miR-758-3p
- mmu-miR-7b-5p
- mmu-miR-9-5p
